EMD
Homo sapiens, Harmonizome dataset Pathway Commons Protein-Protein Interactions

emerin. Emerin is a serine-rich nuclear membrane protein and a member of the nuclear lamina-associated protein family. It mediates membrane anchorage to the cytoskeleton. Dreifuss-Emery muscular dystrophy is an X-linked inherited degenerative myopathy resulting from mutation in the emerin gene. [provided by RefSeq, Jul 2008] (NCBI Entrez Gene Database, 2010)

Link: http://www.ncbi.nlm.nih.gov/gene/2010
Set type: interacting protein
Association: protein-protein associations from low-throughput or high-throughput protein-protein interaction data
Measurement: association by data aggregation

Genes (1351):
ADRM1, SRI, RBM3, CCNC, GNB1, TOR1AIP1, HNRNPF, ACTB, DBN1, H1-4, RDX, TOP1, PHGDH, ALB, PLOD1, TRAP1, CCT5, RAB11A, SNRPF, TOP2A, PDCD10, EPN1, MRPL19, RAB1B, RPLP0,
DRG1, LYPLA2, FDFT1, SEC23B, CNTNAP2, SQOR, DNMT1, AP2S1, HADHB, TOMM22, RUVBL2, UBE2S, MRPL43, PMVK, CALM1, S100A11, H4C6, AARS1, VIM, JAK1, ACTR2, ACOT8, YTHDC1, MYCBP, STAU1,
LETM1, PPIL1, H2AC4, H2BC11, NOMO1, TMEM161A, MCM6, RPS23, NCBP2, ILF2, CEPT1, STRAP, RPL22, DYNC1LI2, SAR1B, CHCHD3, ECH1, ZNF512B, ETF1, GMPS, PFKP, MYO1E, YWHAE, ATP1A1, SYNCRIP,
UBE2C, HYOU1, SEC16A, ANKAR, YES1, NHERF1, CLN6, SEC24B, STT3B, UFL1, SF3B1, PCP4L1, AP2A1, QPCTL, FLNC, UBC, STIP1, HSPA7, PCP4, ATP6V1G2, DCD, HNRNPC, HSPA4L, BRCA1, PIK3R2,
DAZAP1, EXOSC3, ESD, HDAC1, TNPO3, RFC5, CCDC47, RNF2, UBE2K, LMAN2, PTBP1, BCAP31, PSMA2, KDELR2, PGAM5, NUP93, SRM, CUL4A, DHX15, EIF4A1, LGALS1, RPL8, SNRPD1, CREB3, LRRC59,
RRBP1, COMT, GATAD2A, ARPC4, ATP5F1B, PRKACA, PYCR1, MSI2, DNM1, MAGED1, EIF3A, SART3, PFKL, PSMB2, ZNG1F, VCAM1, AK2, SLC39A7, UQCRC2, RPS10P5, RPL31, EBNA1BP2, MYL12B, GID8, IGF2BP3,
LSM3, LARS1, RAD50, TIMM23, SRP9, HK2, TMEM109, HBD, RPL36AL, KRT6A, THEM6, TIMM10, PRPF19, KIF2C, DDX42, KHSRP, PXN, PRMT5, PTGES3, FYCO1, RPL7, MYH9, CHLSN, NDUFA8, FLNA,
RPS5, PSMA3, DNAJA1, SLC16A1, PSMC2, ERP44, ANP32B, PHB2, TRIP13, KRT10, TUBB, SSBP1, ATP5PD, MSH3, EIF3D, AKAP8, GUK1, SH3GL2, SLC25A6, ATP5MF, MYH10, RAC2, SRPK1, PFDN2, IPO7,
ATP2B4, SRSF6, SH3GL3, MED9, DPPA4, RPS25, MTX1, FARSB, GALK1, VTA1, CYP51A1, HNRNPA1L2, MYBBP1A, GMCL1, HIGD1A, AKR7A2, WDR77, FAM186B, GTF3C3, POLR2H, ACTN4, SARS1, VAPA, RPS21, SEPTIN7,
AP2M1, RAB5B, WDR5, TTC1, YWHAZ, M6PR, PCBP2, VASP, RPSA, AGO3, RAB14, SNX4, TMPO, HSPBP1, MLLT11, UCHL1, COX5A, KRT18, HM13, HSPE1, HIP1R, PDCD6IP, EIF3K, XRCC5, MCM5,
DDAH1, KPNB1, RPN1, MRTO4, RACK1, PHF5A, NDUFS1, NDUFA5, STOM, CDIPT, RPS3, LDHA, EPHX1, SMARCA2, TOMM70, RPS9, NDUFS2, MYL6, MON1B, RPA3, HSPA6, RPLP2, QDPR, HLA-C, TARS2,
ANKHD1, ATP5PO, SYNE1, DHRS7B, ATAD3A, RAVER1, SLC3A2, RCC1, ARL8B, LRRC4, RUVBL1, TAB1, PARP1, CPM, CFTR, HNRNPM, ACACB, PRDX3, LGALS7B, HNRNPAB, HAX1, DYNC1LI1, UBD, ATP1A3, PPP2R1B,
PAFAH1B3, EFTUD2, MYL4, RDH11, PRPF8, SF3B3, ESYT1, TRIM21, SCAP, ATXN2L, EXOSC6, DNAJA2, RAP2B, DDX3Y, SKP1, CNBP, MACROD1, HBG2, GLRX3, SNRPD2, TUBB3, RPS12, BCCIP, KPNA2, SLC25A4,
PPP1CA, RANBP1, NAA38, HNRNPU, RFC4, U2SURP, CCT3, RPLP1, NUP205, PEA15, ARFGEF1, LYPLAL1, TCERG1, PHB1, TBL1X, C3, CLTA, LSM2, DDX18, RAB10, BOLA2, RAB6A, BUB3, SSR3, RPS4X,
COPB1, MED27, RDH13, HSPA2, MED24, ST13, GNB3, HSPA4, PSMD13, SRSF2, OTOP2, PPP2CA, SEC31A, PSMD3, PPID, RAB35, GOLGA7, PLEC, ACSM3, SERPINB4, MED12, DMAP1, FUS, TM9SF2, UPF1,
PCM1, NDUFS7, PGRMC2, CALB1, IARS1, CSNK1A1L, ANXA1, PSMB5, SACM1L, SDHB, ATP5ME, COXFA4, RPL17, U2AF1, PPP2R5E, SLC25A21, MYL6B, UCK2, EEF1B2, CUL2, PPP3R1, CTSH, IPO4, RAB2A, GNPAT,
DDB1, IGF2BP2, NLRX1, H2AX, AKAP8L, LOX, PRKCB, SAP130, VARS1, MRPL15, IRAK1, TUBGCP4, PSMC5, SMARCA5, SDF4, VAMP2, GSTP1, BYSL, EIF5A, LARP1, GTF3C6, SLC7A9, ITGA4, HNRNPR, H1-3,
SNU13, GDI2, PDCD4, HSPH1, ITSN2, ASNS, HSP90AB1, RCC2, RANBP9, B3GNT1, EIF6, RPL23, SSR4, SV2A, HACD3, PSMB7, CLN3, RTN4, FOXK1, PFN1, ARL2, IQGAP3, NUP210, ARF4, CKB,
CPSF7, EIF4A3, SMCHD1, COPB2, TNPO1, DYNLL1, ALG1, NUMA1, INTS13, SRP14, ALDOA, GP1BB, SEC24C, KIF2A, DSG1, QKI, EIF3B, KIF5B, FBXO6, SNRPA1, LPL, CDK1, RPL15, LMNB1, TPM3,
HNRNPA0, SRRM2, TAGLN2, VAT1, PSMD6, NCOR1, ABL1, KRT2, EIF5B, SMARCE1, LMNA, LPCAT2, PTS, STAT1, SLC25A12, ASPH, INTS10, PNKD, CSTF1, ALDH18A1, SFXN1, HMGB1, PELO, CCT4, RBM39,
MAPK6, ATP5MK, RPL13A, ACTR3, HSPA1L, TPI1, EDC4, LPCAT1, PAICS, EIF2S3, SMARCA4, GTF3C5, PPP2CB, CAPRIN1, MIF, HMGB2, ZMPSTE24, NIPSNAP1, GTF2B, CACYBP, NUP155, SSRP1, GANAB, PWP2, ERC2,
SYN2, TIA1, RPL6, DDOST, CHMP2A, COX4I1, SMARCC1, KLHDC2, HSD17B12, RHBDD2, TMX1, SGPL1, MTHFD2, RBBP7, NDUFAF4, POLR2A, RPL10, RPL26, TARDBP, TARS1, AIMP2, SMARCB1, ENO3, MYO18A, ABCE1,
PUM1, SYNJ2BP, RPL18A, TOMM34, ACAT1, GRB10, RPL10A, KRT16, TRIP12, PTGES2, PSIP1, CLCC1, MBNL1, CCT7, ITGA5, ARF1, FAM162A, UBE2M, RPS28, MTDH, FTSJ3, GIGYF1, PGRMC1, SRSF1, TTLL12,
EEF2, MGME1, KIDINS220, TBL1XR1, RPL11, CERS1, CSNK2B, NCLN, VAC14, EIF3L, CLIC1, MED25, RAP1B, MMS19, SPAG5, COX17, POLRMT, VPS13D, AFDN, ZRANB2, SLC25A13, DECR1, RPL27, VAMP8, RPL35,
RPL13, NDUFA13, INCENP, HSPD1, SUMO2, TFAM, TF, NOP56, RPS6, RBMX, S100A8, STMN1, TARBP2, CKM, FUBP1, RCN1, SCFD1, H3-4, TPR, THOC2, KRTCAP2, SRSF7, TIMM13, CCAR1, MED8,
MYO1B, PIKFYVE, HNRNPA1, NAT10, DPYSL2, RBM14, PDCD6, MSH6, EIF3C, H2BC12, RPS2, NRF1, MDC1, HNRNPH3, SLC25A1, BPNT1, CPLX1, TNRC6B, SUPT16H, APRT, ALYREF, XRCC6, MDH1, RCOR1, LAGE3,
DNAJA4, ASB10, PTOV1, FH, XPO5, HIP1, NDUFAF3, FUBP3, RBL1, UBE2V1, ATP5PF, SMC1A, AGFG1, CAPNS1, C8orf33, SPTLC1, SLC25A22, RNH1, MRE11, RFC1, TM9SF4, TIAL1, CSNK1A1, FAF2, IGF2R,
EPS15L1, SUPT6H, YME1L1, MED14, FLOT1, ARPC3, RPS7, SNX3, TUBA1A, PPIH, KRT8, VCL, ATP5MG, G3BP1, PPP6C, EIF3E, FKBP4, CTSD, RPS19, PAN2, PSMA6, ATXN10, POF1B, TUBB2B, SNRNP70,
PPT1, SLC7A5, IMMT, ZFP36, AGPS, NUDC, RPA2, RPS8, TUBB8, INTS14, HSPA8, MED26, TUBA1C, DNM2, MLF2, LDHAL6A, SPATA24, ATP5F1D, RSL1D1, TUBA4B, VAV1, VDAC2, TNS2, YWHAH, EIF3H,
APOE, RPS26, BTAF1, LTN1, CDCA8, RAB8A, TMEM205, ANXA2, TUBA4A, DDX5, SLC25A5, NAPA, MARS1, ITGA11, PSMA7, COPG2, GEMIN2, DNAJB11, SNRPD3, PDHA1, MDN1, RPL28, SMC3, PRKCA, THRA,
CHP1, RAB7A, CDK19, SDCBP, EPRS1, PEBP1, MED4, HBZ, PSMB1, FANCI, RPS10, CLPTM1, BAG2, SLC2A1, SNAP29, WRNIP1, FSCN1, SFPQ, NONO, NUCLEOLIN, OSGEP, COASY, FATE1, TSR1, MIDEAS,
MED20, MKI67, RPS27, SAP18, MSR1, RPS14, HDAC3, XRCC4, DDX3X, YWHAG, STAT2, PES1, TALDO1, ARFGEF2, HBA2, FLG2, RPL5, GNAI1, RPL23A, RPS18, PSMD9, DRC4, GCN1, EGF, BEND7,
PICALM, U2AF2, RPL7A, QARS, MCM4, INTS15, ASB14, RPL21, PAFAH1B1, TNRC6A, TLN1, KHDRBS1, MSN, ATP5PB, THRAP3, HNRNPUL1, LONP1, CFL1, PSMC6, TUBB4B, HNRNPD, PSMA5, RARS1, PTPN11, UBAP2L,
IPO8, CALCOCO2, LZTR1, MACROH2A1, ARCN1, SNRNP200, SCCPDH, GSN, ACO2, PRDX6, UBR4, CYB5B, PTRH2, CKMT1A, DDX17, MAP1B, ZC3HAV1, TUFM, SVOPL, RPL19, EIF2S1, GOLGA2, RPS15A, RPL32, SMARCD1,
DNAJB1, DDX1, ADNP, TFRC, PSMD11, H1-5, NAA15, HUWE1, SERBP1, DDX27, CCDC124, SDF2L1, EIF3I, SUN2, SSB, DDX47, CLPB, RPL3, MED15, UBE3C, CBL, SYK, EPAS1, CORO1C, LMO7,
SUMO3, UNC45A, RAI14, SLC5A3, MATR3, SMARCC2, XPO1, IST1, EGFR, GNL3, HSP90AA1, PNP, EIF4B, HNRNPA2B1, RPL36, PSME1, GART, HIRIP3, HBG1, NOP2, CAPZA1, DPY30, ATP5F1A, NSUN2, HP1BP3,
CAPN1, MSH2, PRPF3, PPA1, RAD23A, MTREX, MAIP1, RRP12, SLC25A18, CCT8, HNRNPDL, DDX6, UBE2N, SPTLC2, FANCD2, YWHAQ, PKM, PCGF2, CD2AP, PPP1CB, SPTAN1, SND1, TMED10, RPL12, GPAT4,
RRP1B, CALU, IPO9, FBL, HSPA1B, OSBPL8, SUZ12, RMC1, PCBP1, CNN3, TMEM33, RAB4A, AUP1, SNHG32, LRRK2, CTNNB1, RALY, RPL35A, ABHD12, GTPBP4, EPPK1, CHMP4B, SLC25A3, MCM7, CPT2,
HRNR, BLVRB, HDGF, CAD, CCT6A, PABPC1, SMU1, LMBR1, LRPPRC, CNOT1, CCDC85C, NACA, EPS15, EEF1E1, VAMP3, PGK1, COPA, ELOB, EIF4E, ENO1, UTP18, NOP58, KRT19, STUB1, TMED2,
MCM3, VPS35, ATAD3B, CLNS1A, SCO2, PRKAR2A, PSME3, BCLAF1, XPOT, PCMT1, ESYT2, SRSF5, MYC, MED29, MACF1, MOGS, CLPX, MED13L, PRRC2C, SH3BGRL2, UBB, USP7, NCCRP1, HSPA5, FBXO2,
RPS3A, RAB1A, MTA1, BLM, EXOC1, CRISPLD2, OXCT1, KRT1, ILF3, LMAN1, CLTC, DICER1, MED17, EIF4H, SFN, DDX20, MYO1C, TCP1, VDAC1, COX6C, DEK, MTA2, RPL27A, NEFM, RFT1,
FERMT3, AURKB, MEMO1, GTPBP1, SERPINH1, HNRNPH2, TXN, PI4KA, PSMB3, STAT5B, DDX50, TTC9C, PPP2R5C, RPS20, AP1G1, SRC, SRP72, STOML2, EEF1G, ELAVL1, CTNNBIP1, NOS2, H2BC13, MRPS23, GDI1,
ATR, APMAP, COPS6, CIP2A, SMARCA1, SF1, EXOSC2, SRP68, TRIM28, GTF3C1, CSE1L, ITGB1, LDHB, HADHA, HNRNPK, UQCRC1, SLC25A11, RPL29, SUB1, POLR1A, NOMO3, CCT2, TNPO2, PTPN1, TRAPPC3,
MRPL38, DDB2, KRT9, UBE2NL, ADAMTSL4, SIN3A, TECPR1, ARL8A, TBCD, EIF4G1, RAB3C, ZYX, RPL4, WDR6, EXOSC10, IGHG1, UBE3B, NUP188, HBE1, CAB39, PPIA, NUP214, HSPA9, IGF2BP1, EEF1A1,
GSTK1, DDX21, DHX9, HDAC2, EWSR1, HCLS1, IMPDH2, FOXK2, RPS13, OXA1L, NDUFA2, PSMB6, TUBB4A, PRKDC, CDC42EP1, PSMA1, ERLIN2, SDHA, PRDX2, ERLIN1, PCNA, SMN2, ARF5, THBS1, NUDT3,
IFIH1, MICOS13, ACTC1, FLNB, TUBB6, SEC61A1, EIF4G2, GRB2, MBD3, CUL3, SCRIB, CEP290, GDPD1, RAN, DAD1, GLUD1, POLR2B, MAGED2, ANGPT2, CHCHD6, DARS1, CBX3, DNAJC7, SUCLA2, IQCB1,
AGO2, AP2B1, MAPRE1, CLPP, FKBP8, PABPC4, MDH2, RPL30, MAG, POLDIP3, AGO4, YBX1, PNPLA6, TTI1, DNAJC11, GSTM1, RPS24, NAP1L1, UBTF, HECTD1, TRAFD1, ACSL4, FASN, PELP1, DDX54,
ATP5F1C, SRRM1, JUP, HNRNPA3, IRS4, RPA1, TUBGCP2, HNRNPL, DIAPH1, HEATR1, GCDH, DPM1, ALDH3A2, HSD17B10, RPS16, SLC25A19, DBT, LMNB2, CYB5R3, EEF1D, TYMS, SRSF9, PRDX1, RPL24, PGD,
CANX, BAX, GEMIN4, ACSL1, STXBP1, RPS11, ATP1B3, BSG, IPO5, RPL18, SEC61B, SLC1A5, PSMD2, AFG3L2, WDR18, H1-10, WDR36, SLC37A4, ABCF1, MED13, CAPZB, S100A7, PSMA4, SRPRB, DIMT1,
RPL34, STON2, BRIX1, DYNC1H1, RBBP4, SMC4, TBC1D15, RAD23B, SYNGR1, PYCR2, ECPAS, STT3A, RPL37A, POLDIP2, DNAJB12, STAT3, ATP2A2, VRK2, MRPL16, HMGA1, TP53, RFC3, CIRBP, MTHFD1, DHX30,
YARS1, C1QBP, SCAMP3, MAD2L1, PSMD12, ANKRD17, NDUFS3, MAP4, GNAI3, RCN2, ELOC, SLIRP, NHERF2, SRSF3, ACP1, PTPN23, AGK, VRK1, TIMM50, RPL38, NQO1, TECR, NUDT21, DSP, MED16,
TIMMDC1, TAF4, GAPDH, NTPCR, IQGAP1, RAB5C, SLC25A10, DHCR7, DDX39B, UBL5, RPN2, NSDHL, ESR1, NPM1, TMED9, TWF2, CHD4, PIN1, RBM10, HSPB1, CYCS, HDAC5, BMS1, HNRNPH1, SIKE1,
CDC37, GPC4, RPL36A, PPP6R3, MED23, INPPL1, YWHAB, AIFM1, MCM2, GIGYF2, PGAM1, MON2, ARAP1, PPP2R1A, SEPTIN11, DTD1, SLC25A33, ACTG2, GNB1L, DHRS7, YTHDF2, TUBB2A, GRWD1, KCND3, FAR1,
TOP2B, VCP, DKC1, MAPKAPK2, BZW1, SEC22B, WRN, SSR1, ACSL3, RAC1, DYNC1I2, TUBA1B, LYPLA1, DHX16, H3C2, MOV10, PAXIP1, EXOC4, CDC5L, PCYOX1, RBM4, LAMP1, RAB21, RPL14, BANF1,
MAT2A
